# atrial cardiac muscle cell to AV node cell communication by electrical coupling

Organism: Danio rerio
Source: Gene Ontology annotations
Aspect: biological process
Evidence codes: IBA biological aspect of ancestor

The process that mediates signaling interactions between an atrial cardiomyocyte and an AV node cell by transfer of current between their adjacent cytoplasms via intercellular protein channels.

Genes annotated directly (1):
- gja5a (gap junction protein, alpha 5a): involved in, IBA

Identifier: GO:0086044
Synonyms: atrial cardiomyocyte to atrioventricular node cell communication by electrical coupling; atrial cardiomyocyte to AV node cell communication by electrical coupling
Parent terms: is a cell communication by electrical coupling involved in cardiac conduction; is a atrial cardiac muscle cell to AV node cell communication
